GO term: regulation of stem cell proliferation
Species: Homo sapiens
Database: Gene Ontology annotations
Description: Any process that modulates the frequency, rate or extent of stem cell proliferation. A stem cell is a cell that retains the ability to divide and proliferate throughout life to provide progenitor cells that can differentiate into specialized cells.
Identifier: GO:0072091
Parent terms: is a regulation of cell population proliferation
Regulates: regulates stem cell proliferation
Child terms with annotated genes: regulation of hematopoietic stem cell proliferation (9); regulation of mesenchymal stem cell proliferation (11); negative regulation of stem cell proliferation (9); positive regulation of stem cell proliferation (31)
Aspect: biological process
Evidence codes: IBA biological aspect of ancestor; IDA direct assay; IEA electronic annotation; IMP mutant phenotype; ISS sequence or structural similarity

Genes annotated directly (4):
- AGO3 (argonaute RISC catalytic component 3): involved in, IMP PMID:23064648; IEA
- YAP1 (Yes1 associated transcriptional regulator): acts upstream of or within, IDA PMID:25433207 | involved in, IBA; IEA
- HMGB2 (high mobility group box 2): involved in, ISS; IEA
- ZFP36L1 (ZFP36 like 1 zinc finger CCCH-type): involved in, ISS; IEA

Further genes annotated to more specific terms (43):
- ACE (angiotensin I converting enzyme)
- CCNE1 (cyclin E1)
- CITED1 (Cbp/p300 interacting transactivator with ED-rich tail 1)
- EIF2AK2 (eukaryotic translation initiation factor 2 alpha kinase 2)
- EPCAM (epithelial cell adhesion molecule)
- FBLN1 (fibulin 1)
- FERMT1 (FERM domain containing kindlin 1)
- FERMT2 (FERM domain containing kindlin 2)
- GJA1 (gap junction protein alpha 1)
- HMGA2 (high mobility group AT-hook 2)
- HNRNPU (heterogeneous nuclear ribonucleoprotein U)
- KAT7 (lysine acetyltransferase 7)
- KDF1 (keratinocyte differentiation factor 1)
- KDM1A (lysine demethylase 1A)
- LTBP3 (latent transforming growth factor beta binding protein 3)
- MIR16-1 (microRNA 16-1)
- MIR181A2 (microRNA 181a-2)
- MIR221 (microRNA 221)
- MIR222 (microRNA 222)
- MIR29B1 (microRNA 29b-1)
- MIR320A (microRNA 320a)
- MIR320B1 (microRNA 320b-1)
- MIR320B2 (microRNA 320b-2)
- MIR320C1 (microRNA 320c-1)
- MIR320C2 (microRNA 320c-2)
- MIR320D1 (microRNA 320d-1)
- MIR320D2 (microRNA 320d-2)
- MIR320E (microRNA 320e)
- MIR93 (microRNA 93)
- N4BP2L2 (NEDD4 binding protein 2 like 2)
- NANOG (Nanog homeobox)
- NR2E1 (nuclear receptor subfamily 2 group E member 1)
- PIM1 (Pim-1 proto-oncogene, serine/threonine kinase)
- PRNP (prion protein (Kanno blood group))
- PTPRC (protein tyrosine phosphatase receptor type C)
- SIRT6 (sirtuin 6)
- SOX11 (SRY-box transcription factor 11)
- TERT (telomerase reverse transcriptase)
- TGFB1 (transforming growth factor beta 1)
- TGFBR1 (transforming growth factor beta receptor 1)
- THPO (thrombopoietin)
- TSC22D1 (TSC22 domain family member 1)
- VEGFC (vascular endothelial growth factor C)
